# Cornea verticillata

Organism: Homo sapiens
Source: Human Phenotype Ontology gene annotations

Golden brown or gray deposits with a clockwise, whorl-like distribution in the inferior interpalpebal portion of the cornea.

Genes with this phenotype in their diseases (1):
- GLA (galactosidase alpha): Fabry disease (ORPHA:324, frequent)

Identifier: HP:0500008
Synonyms: Vortex keratopathy
Parent terms: is a Abnormal cornea morphology
